Relations of Homo sapiens BEND6 in curated interaction databases, through Pathway Commons

BEND6 interacts with LTO1 (BioGRID) [PMID 33961781]; MED29 (BioGRID) [PMID 33961781]; OR13G1 (BioGRID) [PMID 33961781]; RBPJ (IntAct) [PMID 23571214].